# procarbazine

Organism: Homo sapiens
Source: DSigDB
Evidence: PubChem bioassay activity

Targets (2):
- ALOX15 (arachidonate 15-lipoxygenase): Potency 7.9433 uM
- CYP1A2 (cytochrome P450 family 1 subfamily A member 2)
